# frontal pole, left, medial aspect

Organism: Homo sapiens
Source: Harmonizome dataset Allen Brain Atlas Adult Human Brain Tissue Gene Expression Profiles
Set type: tissue
Association: gene-tissue associations by differential expression of gene across tissues
Measurement: gene expression by microarray

High expression (1640):
KLHL18, FLJ45079, LCN6, TPX2, LRSAM1, IL12RB1, YTHDF1, ABCC10, SPTAN1, RUSF1, YIPF3, ZNF669, NDUFB8, VKORC1L1, UBE2D2, C10orf88, GPN2, TPI1, TMPRSS11E, CDIP1, BTBD2, RNF215, MAPK8IP2, HIGD2A, YPEL5,
UBE2MP1, NOSIP, UBE2M, PEX11B, PARK7, BAIAP2-DT, ATG7, MRPS18A, ZNF628, SYNGR3, SPATA2, LINC00294, MCHR2, PSME3, TUBB4A, MKKS, ZSWIM3, MZT2B, TUBGCP4, TOPBP1, GRB2, RMDN3, TTTY10, COASY, DRAP1,
COMMD9, UBALD1, EVL, GPS2, EIF3C, RTL6, ADAMTSL2, MESP1, NANOGP1, PAX1, ARFIP2, AMPH, GDAP1L1, WIZ, ANTKMT, ARHGDIG, ERCC1, PRKAR1B, PCYT2, ANGPTL8, MTHFSD, GPC1, INHA, NRDC, PGAM1,
LOC100128775, AP3B2, OVOL2, CLPTM1, PI4KAP2, GOSR2, RAB3A, ZDHHC16, SIRT6, GPS1, GMPPA, SYP, DNAJC30, SRM, ZMAT5, HIGD2B, RHCG, IGSF8, THY1, TRMT1, DNM1, COG8, GRK6, SMYD5, PRELID1P1,
PTPRN, SH3GLB2, AP2S1, LCMT1, BTRC, TNFRSF11A, WDR45, RBM23, UMODL1-AS1, GRINA, VPS25, NAA11, FBXO44, SSBP3, TCF25, BRK1, ALPL, GFUS, AGRN, DHX30, NAXE, INTS3, PRR12, GPI, OTUB1,
RRP7BP, EPOR, LOC100288570, AP2M1, USP20, AARS1, SNAP47, RIPOR1, BBS1, STIM1, SWSAP1, TBCD, SELENOW, PLXNA1, SUV39H1, SARS2, WNT10B, VAC14, ATP6V0C, C12orf43, RNF123, KRT14, GRK2, ADGRB1, NRSN2,
SLC33A2, DNTTIP1, CD2BP2, MRPS2, SYT5, KRT83, PRECSIT, ZFYVE21, ARL16, WDR24, CDCA5, CAPNS1, GBA1LP, PSMF1, CSNK2A2, RNF208, AKR1A1, OPN1SW, TSLIG3C, POMZP3, C16orf54, ACADS, SDC4, LOC344967, TUBAP2,
METTL13, ZNF358, EPN1, BCKDK, KLHDC9, STIP1, PTPN23, PRTN3, DDX41, VPS4A, BSG, CSPG4P2Y, LAGE3, NUDT14, LOC388955, PDXP, BAIAP2L2, POLR2K, CLDN20, MYOM2, BCL7B, WRAP53, SEZ6L2, GET4, ZNF436-AS1,
HTR3B, MRPL4, RIC8A, HHIPL1, HTR6, OTUD5, FADS3, PPFIA3, SMUG1, KLHDC3, PPIA, TMEM115, NLE1, PIN1, PARP6, LSM10, MCRS1, ATP5PF, BCAS3, DUS2, HGSNAT, LOC730098, KPLCE, TNFRSF14, RSPO1,
LCN15, DHRS11, NDUFS5, TUBA1A, GPR137, DOCK8, GAS2L1, PIGQ, SMG5, ZNHIT1, CCDC149, HNRNPUL2, ABHD8, TKFC, UTP14A, FGF22, LRRC75A, BEX5, COPE, OCEL1, CBX8, OR2A12, ATG4B, SMAP2, CRELD1,
CERS6, NSFL1C, KLHL30, MRTO4, NAA10, NBPF4, POP4, GOLGA3, NEDD8, ANKRD34A, DEF8, MPO, AP2A1, MMP23A, COPS6, TAF6, RNF167, COPRS, TPRG1L, XAB2, MRPL10, SPPL3, DCAF11, UBA1, MED18,
TEDC2, ERI3, ATP6V1F, ZNF165, TPI1P2, MTARC2, ERAL1, MED15, LOC653602, RAC1, TRUB2, P2RY6, MTX1, CACNG7, LOC100287869, CTSB, FASTKD4, LOC729313, SUGP1, SLC35C1, OR6N1, SLC29A1, CKB, GRIN1, GSK3A,
STAP2, RUSC2, NDUFB1, PNCK, PEX14, LY6E, ARL3, CHPF, IMP3, TMEM183A, NEK6, HORMAD2, MEA1, TAS2R1, PLD3, GDI1, XRCC6, ADAM32, RIMS3, LETMD1, KATNB1, ZNF557, FLAD1, ACOT2, PPP5C,
FARSA, LOC100287015, FAM228A, DLEU7, SUPT5H, CRAT, ADAP1, VPS28, PRDM15, DGCR6L, MOAP1, FBXO40, MPV17, VPS26B, FGFBP2, CDC37, UTP4, GIT1, ILK, SARS1, CEP170B, PIP4P1, OR9Q1, CTSA, CCDC24,
SLC39A4, CHRM1, FXYD6, ATP13A2, GBF1, ARHGAP33, SMKR1, JMJD1C-AS1, TANGO6, NUDCD3, UBL7, TMEM186, CAPS2, TADA3, CHCHD2P6, FBXL18, EEF1A2, HMG20A, TERF2, MED16, DHRS7B, COX18, DHX8, MLF2, DBNDD1,
FAHD2B, LSM4, TBC1D25, FAM234B, CMTM4, RUNDC3A, GABBR2, DALRD3, UROS, EMX1, PSMA6, CAMK2G, HK1, LOC645752, ARMC6, CIZ1, DCTN2, DGCR6, GPATCH4, ATP6V0B, EFNA3, BAD, SH3GL1, SMARCAL1, HFE,
FLOT1, DMAP1, DNPH1, ATXN7L3B, ZNF691, RHCE, SPRYD3, TECPR1, DENND6B, IL17C, SLC39A3, COL20A1, HRAS, JAG2, TMEM59L, CLIP3, VPS11, MCOLN1, KIF3B, SMIM24, PEF1, WDR74, IMP4, RAI1, YPEL3,
SRRD, BLOC1S3, CLUL1, CATSPERZ, SMG7, FAF2, DVL1, FAIM2, DAGLB, ACOX3, CCDC124, UNC5CL, ORC3, PTOV1, MYL5, PNMA6A, FXR2, APBA2, TEKTIP1, TMOD4, FBXW5, CT47B1, EPHB4, CYP1A1, EFTUD2,
NDUFA11, HDDC3, USP43, MRPS7, STUB1, ZNF598, RBBP8NL, PGAM5, USP21, PRRC2A, PICK1, RGP1, SHANK1, PRRT1, GHDC, JAZF1, C1orf159, NOXA1, CHLSN, TRAP1, PPP1R15A, LOC643630, MRPL28, SLC4A1AP, CPSF4,
TWIST2, BCKDHA, SLC67A1, PDZRN3, CA11, AUNIP, FHIP1B, PITPNB, SMIM12, FBXW9, CDK5, TMEM203, HTRA2, CHID1, ACO2, PITPNM3, E2F1, ACOT8, NDUFAF1, KIF1A, ZFAND2A, EFCAB6, HAX1, PIAS1, CRTC1,
COX6B1, HAPLN3, EHMT2, EIF2AK4, VPS37B, RNF214, UBXN6, TPGS1, MPI, RTL8A, MAP2K2, RABIF, DPH2, RAB11FIP3, CYFIP2, DCTN3, ARPC4, ASMTL, CFAP20, LINC02880, GID4, CAMSAP3, UQCRC1, CMTR1, PTCD1,
TAF10, XPO5, CIDECP1, RCN3, GPRIN1, SLC38A7, IQSEC1, PDE4A, KIF3C, COX8A, MRPS11, GDF1, NLGN2, ZNF408, SPTBN2, KLHL31, TUBB2A, PEBP1, LRRC2, ADGRL1, TGFBRAP1, GJD4, CNNM1, ANAPC15, PHKG2,
LOC389895, TM9SF4, ZMYND19, NRBF2, MLST8, EIF6, FRMPD2, PGD, CHMP6, TMEM130, CRIP2, SERPINB9P1, USP2, BACC1, ABCF3, VPS33B, RUVBL2, CCDC106, GBA1, EIF4G1, ETHE1, RMND5B, FSCN1, FAM238C, TRAPPC1,
GPAA1, MRM3, PI4KA, LOC344593, TP53BP1, MORN4, RTL10, CFAP263, MPND, SNX11, CLTB, AP1B1, TACO1, FAAP24, KLHL14, CALM3, COQ4, EXOC7, ZDHHC4, PSMD3, CAND2, RAD23A, NUBPL, CLSTN2, BRD4,
PDE6H, PPP1R26, NMNAT2, STK25, ABCF1, SLC25A6, ZNRD2, PCDHB7, ARF3, ASB2, PRDX2, LOC440792, KRTAP5-AS1, MRTFA, ATP5MJ, MEF2D, NDUFA9, TSNAXIP1, EXO1, BRSK2, KLC2, MAD1L1, RABGGTA, CLU, TSSC4,
GNG3, RPUSD1, YWHAZ, NDUFV1, UBE3D, APEH, FHL3, ZER1, SEMA4F, HSPBP1, BTBD6, LRRC14, YY1P2, ATP6V0D1, RTL8C, GCGR, ST6GAL1, KY, PGAM1P8, SRR, GMPPB, TESK1, ZSCAN29, TRAPPC5, TRAF7,
CHST1, NDUFA13, CLPB, PAM16, TMEM132A, MIEF2, SLBP, KCTD13, SMARCA4, LOC342541, SPATS2, CACNG5, SSRP1, APOA5, FREM3, DTNB, FIBP, AVPI1, NABP2, ATG13, QPCTL, MAP1LC3A, FBXL15, RPAP1, NDUFC2,
DUSP3, LOC642661, NLRP3, MRPL41, PTPA, VPS26C, SHFL, CA5BP1, PAPSS2, PTPN9, DCTN1, CYP2D7, NOL9, NPAS1, COX15, SPRN, COX6A1, SLC29A4P1, RAB5IF, CUL1, MAST3, OTOGL, PMM2, RRP9, LOC100294362,
PUSL1, BASP1-AS1, HMGA1, BRSK1, KRT5, DCTPP1, NUMBL, DORIP1, SNRPCP2, LOC727916, RNF31, LOC100132356, UBE2S, WDR7, ANKRD13D, PMM1, NFS1, DENR, NTMT1, ASB6, DTX1, TMEM169, PPP1R16A, NUDT22, ASH2L,
FKBP1B, RSPH3, LRRC75B, CNTNAP2, CSTPP1, ZNF239, RAPGEF1, ASGR2, CRADD, ABCB8, MAPT, PPIAL4G, ARRB2, ARF5, KRT16P2, GAS7, EXD3, BABAM1, TRPM2, FER1L5, RPL36, BIN2, TSR3, LYRM4, GRAMD4,
DDX51, LOC644083, ANKRD9, HARS1, VGLL2, LRRC28, HUWE1, PGK1, IFT172, PMPCA, HROB, BYSL, PEX19, GK3, NDUFB5, PSMB5, AURKAIP1, MRPL38, SPIN2A, ECHS1, SAMM50, ADAMTS10, NCLN, VAMP2, HBE1,
LOC613038, FOXRED2, NUDT4, EXOSC5, CLCN7, RAB4B, FOXRED1, PPP1R12C, MCRIP1, ANKRD18DP, PIN1P1, SHC2, ANKRD13C-DT, NAA80, VTA1, RNF5P1, THOP1, RPA2, NME1, E4F1, CRYBB1, SAMD1, CTSD, OTUD3, FAM25A,
MON1A, MBLAC1, ANKRD24, SGTB, COPS7B, CFL1, C11orf68, EIF3G, MDH2, TPTE2P3, NR2E3, RTN2, ARHGAP35, IRF3, RUSC1, ASL, LIN7B, NELFB, PJVK, MTFR1L, AP2A2, BCL7A, FIZ1, PRPF31, ME3,
SERPING1, TNFSF12, IFNGR2, SLIRP, CCDC22, TSC2, CDRT4, ZNF48, MED8, MARCHF2, G6PD, TLE3, KRT86, HGS, MAPK12, CNTNAP1, KIFBP, DNAJC16, GET3, AARSD1, ABCA3, CNIH2, EHD2, CRCP, ADCK2,
DYNLT2B, ZBTB7A, USP5, CUTA, COA1, TMEM161A, FBXL2, PDXK, RABL2A, CFL1P1, TRAPPC12, MNT, PKNOX2, TEX264, SCFD2, LEFTY1, RAP1GAP, CHIT1, PLEKHB2, CCNQ, SOWAHB, TUBGCP2, MOB2, PBOV1, NR2C2,
SND1-IT1, TIRAP, HAMP, ANKRD54, CCL3L1, H4C11, FGF18, MAP4K1, ZC3H12B, SKIC2, MAPK3, UBL5, PARVB, TMSB10, GSTO1, PARP3, E2F4, DOC2A, UBE2Z, FBF1, SMARCC2, VPS8, SKIDA1, CREB3L1, ITPK1,
MIR7-3HG, SPG7, EARS2, TOMM40, JCAD, DCAF7, MRPL40, VSIG4, LOC645181, C6orf136, CTC1, KIFC2, RUNDC1, USP9Y, LZTR1, GIPC1, TNFSF13B, USP46-DT, GATA4, PDHA1, MRPL46, NOS2, CDRT15P3, PRKAA2, TNNT2,
ARL6IP4, KREMEN2, ERG28, TFIP11, TRIM54, NDUFS8, AGPAT1, TRPC4AP, RPGRIP1L, AKIRIN2, SGTA, TUBG2, GNAI2, MSGN1, POLRMT, VGF, GPX1P1, BRF2, MRPL36, OGFR, PLAAT1, DYNC2I2, ASCL2, PYDC2, LYPLA2,
DHRS12, ETV4, DLGAP4, SLCO2A1, NQO2, UCN, SLC66A2, DNAH1, CLBA1, TNNI2, LGMN, IDH2, TPK1, MRPL33, COMMD1, MAPK11, SPATA24, ANXA6, CHTF8, CERS4, AMPD2, KCNK13, SNHG20, MYCBP2, AP1M1,
ANXA8, UBAP2, SART3, DYRK1B, MSL3, UGT2B15, MALSU1, MEIS3, TTC9B, MEDAG, DNPEP, RASA4CP, BOD1L2, TMEM198, ZSWIM7, SNX17, PRDM12, HDAC9, VCX3A, PRSS16, USP9X, CCAR2, PLA2G6, DEPDC1B, HCCS,
NTHL1, ASXL3, SH2B3, CYSRT1, CLSTN1, VPS72, ACAD9, ARRDC1, GGCT, ZKSCAN5, GTPBP6, LOC440895, PRR5, CALM1, DNAAF9, PNOC, UBC, EMC8, GSS, TDRG1, CTU2, DLG3, ABI1, ZNF622, IL18BP,
GDPGP1, BLOC1S1, BEAN1, LYRM1, KIF7, PLEKHM3, SLC25A22, PRADC1, GP6, UNC13A, CISD3, DVL3, A4GALT, FJX1, RTP1, TAPBP, SCYL1, POU6F1, DUX4L3, ABCF2, HAGH, INSL5, AZIN2, PSMC1P4, HSF1,
NPVF, MAEL, LINC00663, GOLGB1, CMAHP, KLHDC4, TOX4, GOT1L1, TIPE1, ERGIC3, POM121L8P, RPLP0P2, TEDC1, GUK1, EXTL3, MGC12916, CES4A, TARS2, TOLLIP, TMEM222, YIPF1, NOMO1, MLX, DENND3, KANSL3,
PLEKHJ1, FMNL1, AGPAT2, NDUFS3, PGAP6, ATG9B, RASD2, COL5A3, MRPS23, CIAO3, SNCB, TUFM, CNRIP1, KCNK4, MRPL44, KLK5, PNMA8B, CHCHD6, INSYN1, WWC2-AS2, KCNN1, CIDEC, SUPT6H, ANKRD16, DDX1,
PELI3, CYP46A1, ROR2, TMEM234, LOC254028, CHCHD10, RFC2, CTDNEP1, PKM, ZNF215, PRRC2B, NME2, DPP9, CCL3, NR1H2, CBX4, DDB1, MBD1, CFAP97D1, CC2D1A, SNX15, MVD, TAGLN3, VPS13D, ANKRD31,
CDK10, BECN1, SORCS2, CYP2F1, ARMC9, REXO1, SDK1, BCL2L2, GLG1, MRPL37, BTC, CNPY3, NUDT18, CDKN2D, TMEM9, HCAR2, POLR2E, SRPRA, P4HTM, MRPS26, EHD3, MFGE8, BCAN, IFT122, PIAS3,
NCKIPSD, CCNDBP1, PNKD, FAM220A, STRBP, RASL10B, ADGRA1, ANO9, EDC3, ATP5MK, CYGB, PDE8B, IL1RAPL2, TOMM40L, SNN, HSD11B1L, DPM2, CDHR2, MRPL14, CALML6, DGAT2, LEFTY2, COG1, AP4M1, STRN4,
C22orf23, DBN1, NCDN, CPNE1, SELPLG, AFG1L, ATP5MF, LRRC20, ADCK1, NMT1, ZGRF1, PSMG3, TAF9, PF4, ADD1, BLTP2, DDOST, PROSER3, PRRG3, UNC45A, KRTAP5-4, GGCX, ATP6V0A1, UQCRC2, PYCR3,
LTB, C6orf89, PFN3, CTNNBL1, MAP4K2, FAM171A2, DNAJA1, BEX2, CDKN2A-AS1, GOT1, MANBAL, RHPN1, EIF1AD, SPATA31C1, TMEM160, ACACA, TMEM39B, METTL6, DDRGK1, LYSMD4, SELENOI, NAF1, H4C12, TTC19, HASPIN,
RAD51D, DCT, TMEM38A, PP12613, SNX8, APBA1, DANCR, NTRK3, DECR2, PPME1, MAP1A, CEP15, FZD8, CALHM2, PNMA3, MED27, GALNT17, CCM2, B4GALNT1, SNAPC5, DUSP2, ALG1, ATP6AP1, ANAPC5, SBF1,
MGLL, RAB3IL1, DOK2, POLR3K, SNCA, SLC17A7, BRPF3, NSDHL, TMED1, LOC729859, SH2D3C, DHRS9, ZNF185, METTL5, C1orf50, UNC5A, PPP2R5D, TRABD2A, ACTR1A, C22orf39, PCED1A, PRKN, ACTR3C, FBLN7, PSMD1,
SLC35H1, ADGRB2, POP5, TRMT10C, MRPL55, FZR1, KIFAP3, SEPTIN8, BUD31, CZIB, DNAL4, EIF2B2, PTRH2, UFC1, AACS, TMEM74B, PPIAP31, VPS37C, TMEM248, UBA5, TBC1D14, LOC126170, F8, ADPRHL1, CA5A,
MAN2B2, LOC407835, RABEPK, VASN, INCENP, WDR82, ATP6V1B1, HPS6, TMEM170B, CLDN23, CTXN1, PCSK1N, PREP, LOC100130093, RNF24, NECAB3, EGFL7, MYCNOS, SNAPC4, GLYR1, TTTY3B, PER1, POLL, C16orf95, TOMM5,
GRM2, TUBA4A, LOC728743, PIH1D1, MAP6, OPN3, TLN2, ACTN4, CCNH, ANKS1A, IMPDH1, LYPLA2P1, RITA1, SLC27A4, RNF40, EXOSC4, FBXO6, ZYX, GTF3C1, SAE1, WFDC2, SPATS2L, RBP4, NDUFB3, MRPL2,
LOC148430, ABCD1, ZNF135, GSTT2, COQ5, LONP2, SF3A3, SNUPN, OPRL1, F13A1, CASQ1, AP5Z1, CFAP74, GAK, TIMM29, C6orf62, YBX2, PARVA, SERINC3, ATP5IF1, MFSD12, ECE1, LMF1, ARHGAP10, HIRIP3,
KNDC1, CHRNA7, KCNQ2, NOL4L, DIP2C, FTCDNL1, TMEM8B, PLXND1, STARD10, LOC100287430, LOC284441, POLQ, MPV17L2, FOXH1, DZANK1, BABAM2, B4GALT7, KHDC1, INAFM1, TYRP1, FFAR4, AKAP6, NFKBIE, FAM50A, MACROD1,
GTPBP2, RALBP1, TRIM27, DGKZ, AKT3, BRINP2, TUBG1, SGSM2, SYN2, ST3GAL3, STXBP1, BMAL1, SIPA1L1, BTF3P11, SEPTIN5, SLC25A5P1, FCHSD1, BAP1, DCAF4, U2AF1L4, PACS1, KYAT1, CDK20, PINK1, SLC43A2,
KIF21B, PCDHB10, PTPRF, CDKL1, COPG1, NCALD, RHOBTB3, PPP3CA-DT, PPP1R1B, COXFA4L2, SSU72, LRRC73, VSNL1, METTL26, OR4F21, ZDHHC8BP, RAD18, RAB40C, DIPK1B, TIMM10, CST3, BPIFB2, LRRC27, FLJ45248, UCN3,
CUEDC2, SLX9P1, COX7C, NTF4, ALKBH3, FYRD1, PPP2R1A, CAPN1, OVGP1, MAPK8IP3, DDX42, NKIRAS2, TRAPPC9, CARMIL2, F12, UQCRFS1, EIF1, EXTL1, SYT13, PPP1CA, MPP7, PITRM1, MLLT6, ARPP19, RTN1,
OR1I1, DAG1, OR4A47, LOC100288911, SAP30L, HSPA12B, CLIP2, EIF4ENIF1, RER1, PPP1R18, MEF2C, BMERB1, TACC1, THAP3, UROD, GAP43, ELAC2, MGMT, BTBD9, CRYBG1, SPRY1, DCP2, FAM151A, CCND3, PNMA5,
NEURL1, NT5M, RS1, ARL10, ZDHHC22, NDUFB2, GLI4, HMOX2, GPATCH3, GNB1, ZNF512B, SHROOM2, COX4I1, WFDC5, PCYT1B, ZNF20, CYB5D2, ACOT7, COPS7A, USF1, NCAPH2, TRAPPC2L, NMU, MIEF1, RPS26,
EVI5L, NME2P1, SLC25A36, FBXO36, NEK2, FHOD3, GAA, NRBP1, CUL9, CHST10, MRM2, TRIT1, CHPF2, LOC644172, POLDIP2, ATXN7L3, NAPA, RNF34, LOC253842, C1QL1, DHX37, ANAPC2, LRRC24, NPAS2, TTC9C,
MYOZ2, POGK, CCDC85A, ST6GALNAC6, LIPT2, CSMD1, TUBB7P, MINK1, FTH1P14, WDR18, NIPAL2, ALG1L1P, ATG101, DPAGT1, CD33, IFT43, FLJ12825, LY86-AS1, RPRD2, LILRB2, UQCR10, CDK5RAP1, ADCY5, TMEM54, XPNPEP1,
TBC1D17, RBM15B, CCR3, ZSCAN5B, MRPS18B, GIMAP2, PRMT8, SLX1A, NDRG4, QTGAL, VPS16, NBL1, PDCD2L, SLX9, DESI1, WDR31, LAMTOR1, RP1L1, LINC01128, PRKCI, KCNJ6, FOXD2, SPAG7, TLR7, PCARE,
RBM24, ZNF517, EIF3CL, NGB, DEAF1, CHMP4B, RFX8, TSTD1, GFPT1, ZNF827, AP3S1, ZFYVE27, CIMIP5, PARP2, AAMP, PACSIN1, LYZL4, WNT2, WDR37, ANKHD1-EIF4EBP3, NUP50, FBXO11, FAM120A2P, COX5B, MYL12B,
LOC728327, FOXP4, TBPL1, IRAG1-AS1, PPP1R13B, CRMP1, DRG2, STAU1, HELB, B3GALT6, ZNF514, FNDC10, LYNX1, GTF3A, LOC100132147
